# larval dorsal multidendritic neuron ddaE

Organism: Drosophila melanogaster
Source: FlyBase phenotype annotations (phenotypic class, or the anatomical structure affected)

Larval class I multidendritic neuron whose cell body is relatively posterodorsal compared to other multidendritic neurons in the dorsal sensory cluster (Grueber et al., 2002; Orgogozo and Grueber, 2005).

Genes whose perturbation gives this phenotype (21):
- ab (abrupt): ab<k02807> (somatic clone) PMID:15363392; ab<clu-1> (somatic clone) PMID:15363392; ab<k02807> PMID:16547170; 2 more
- Abl (Abl tyrosine kinase): Abl<4> (somatic clone) PMID:16003769
- AP-2alpha (Adaptor Protein complex 2, alpha subunit): AP-2α<3> (pupal stage P5, somatic clone) PMID:30142146
- atl (atlastin): atl<2> (larval stage) PMID:27605706
- Cul1 (Cullin 1): Cul1<EX> (pupal stage, somatic clone) PMID:24068890
- cv-c (crossveinless c): cv-c<1260> (embryonic stage) PMID:20384791
- ena (enabled): ena<46> (somatic clone) PMID:16003769; ena<GC1> (somatic clone) PMID:16003769
- gammaTub23C (gamma-Tubulin at 23C): γTub23C<A15-2> (larval stage, conditional) PMID:22733771
- heca (headcase): heca<43> PMID:23197702
- Jra (Jun-related antigen): Jra<IA109> PMID:41325467
- mir-124 (mir-124 stem loop): mir-124<KO> (third instar larval stage) PMID:25169673
- N (Notch): N<l1N-ts1> (increased number) PMID:16547170
- Nrg (Neuroglian): Nrg<l3>
- shrb (shrub): shrb<4> (somatic clone) PMID:16713958
- Sod1 (Superoxide dismutase 1): Sod1<G85R> PMID:36868541
- spas (spastin): spas<5.75> (larval stage) PMID:27605706
- stan (starry night): stan<E59> (somatic clone) PMID:12074553; stan<72> (somatic clone) PMID:12074553
- TBPH (TAR DNA-binding protein-43 homolog): TBPH<Q367X> (third instar larval stage) PMID:19781077; TBPH<Q367X> (cell autonomous, somatic clone, third instar larval stage) PMID:19781077
- Ube3a (Ubiquitin protein ligase E3A): Ube3a<Δ3-8> PMID:18996915; Ube3a<Δ15-8> PMID:18996915
- Yif1 (Yip1-interacting factor 1): Yif1<10-46> (pupal stage, somatic clone) PMID:29769219
- Yip1d1 (Yip1 domain-containing 1): Yip1d1<1-21> (pupal stage, somatic clone) PMID:29769219; Yip1d1<2-20> (pupal stage, somatic clone) PMID:29769219

Further genes annotated to more specific terms (9):
- mir-9a (mir-9a stem loop)
- lola (longitudinals lacking)
- sna (snail)
- sens (senseless)
- wor (worniu)
- pnr (pannier)
- ttk (tramtrack)
- prel (preli-like)
- Adf1 (Adh transcription factor 1)

Identifier: FBbt:00002029
Parent terms: is a larval dorsal multidendritic neuron; is a larval multidendritic class I neuron
Child terms with annotated genes: abdominal dorsal multidendritic neuron ddaE (9)
